nemaline myopathy 11
Xenopus tropicalis, Alliance of Genome Resources disease annotations

A nemaline myopathy characterized by onset of slowly progressive muscle weakness in the first decade of life that has material basis in homozygous or compound heterozygous mutation in the MYPN gene on chromosome 10q21.

Identifier: DOID:0110933
Synonyms: CMYO24; CMYP4; congenital myopathy 24; MYPN-related myopathy; NEM11; nemaline myopathy 11, autosomal recessive
Parent terms: is a autosomal recessive disease; is a nemaline myopathy
Evidence codes: IEA electronic annotation

Associated genes (1):
- mypn (myopalladin): implicated via orthology, IEA based on MYPN (Hsa), Mypn (Mmu)
